aminoacylase activity
Macaca mulatta, Gene Ontology annotations

Catalysis of the reaction: an N-acyl-L-amino acid + H2O = a carboxylate + an L-amino acid.

Identifier: GO:0004046
Parent terms: is a hydrolase activity, acting on carbon-nitrogen (but not peptide) bonds, in linear amides
Aspect: molecular function
Evidence codes: IBA biological aspect of ancestor; IEA electronic annotation

Genes annotated directly (4):
- ACY3 (aminoacylase 3): enables, IBA; IEA
- CAT (catalase): enables, IEA
- LOC100425407 (aminoacylase-1): enables, IEA; IBA
- PM20D1 (peptidase M20 domain containing 1): enables, IEA
